# HOPX

Organism: Homo sapiens
Source: miEAA, miRTarBase mature

microRNAs (14):
- hsa-miR-337-3p
- hsa-miR-4735-5p
- hsa-miR-516a-3p
- hsa-miR-215-3p
- hsa-miR-6773-3p
- hsa-miR-377-3p
- hsa-miR-1228-3p
- hsa-miR-627-3p
- hsa-miR-202-5p
- hsa-miR-4263
- hsa-miR-7162-5p
- hsa-miR-8069
- hsa-miR-576-5p
- hsa-miR-516b-3p
